NOX3 (Homo sapiens): relations recorded in MSigDB transcription factor motif sets

NOX3 has its expression controlled by FOXO4; NF1; VSX1.